# 8-amino-7-oxononanoate synthase activity

Organism: Pseudomonas aeruginosa PAO1
Source: Gene Ontology annotations
Aspect: molecular function
Evidence codes: IBA biological aspect of ancestor; IEA electronic annotation

Catalysis of the reaction: L-alanine + H+ + pimelyl-CoA = 8-amino-7-oxononanoate + CO2 + CoA.

Genes annotated directly (1):
- bioF (8-amino-7-oxononanoate synthase): enables, IEA; IBA

Identifier: GO:0008710
Parent terms: is a acyltransferase activity, transferring groups other than amino-acyl groups
